# mmu-miR-126-3p

Organism: Mus musculus
Source: miRecords validated targets

Validated targets (3):
- Spred1 (sprouty protein with EVH-1 domain 1, related sequence): PMID 18694565
- Pgr (progesterone receptor): PMID 21526342
- Hoxa9 (homeobox A9): PMID 18474618
